DGIdb Drug Targets 2026
Organism: Homo sapiens
Source: Harmonizome
Sets of proteins targeted by drugs by data aggregation

## METHYLPHENIDATE HYDROCHLORIDE
Genes: CREBBP, PRL, SLC6A3, SLC6A2, CYP2D6

## E2078
Genes: OPRK1

## SLIGKV-NH2
Genes: F2RL1

## PYRAZOLO-PYRIMIDINE 14A [PMID: 29859875]
Genes: TRPC6

## CAMPTOTHECIN-20-O-PROPIONATE
Genes: TOP1

## BIM 23627
Genes: SSTR4, SSTR1, SSTR3, SSTR5, SSTR2

## GANTACURIUM
Genes: CHRNA2

## [3H]TAUROCHOLIC ACID
Genes: SLCO1C1, SLC10A2

## CARBINOXAMINE
An organochlorine compound that is 2-(4-chlorobenzyl)pyridine in which one of the benzylic hydrogens is substituted by 2-(dimethylamino)ethoxy group. It is an ethanolamine-type antihistamine, used as its maleate salt for treating hay fever, as well as mild cases of Parkinson's disease. (Chemical Entities of Biological Interest Ontology, CHEBI_3398)
Genes: HRH1, CHRM1

## DESULFATED CHOLECYSTOKININ-8
Genes: CCKBR

## BISPECIFIC ANTIBODY MDX447
Genes: FCGR1A

## COMPOUND (+)17A [PMID: 20363624]
Genes: HCAR2

## [LEU]ENKEPHALIN
Genes: OPRD1, OPRM1

## PREDNISOLONE SODIUM PHOSPHATE
Genes: NR3C1

## ALIZAPRIDE
Genes: DRD2

## HAS-NMU
Genes: NMUR1, NMUR2

## VISMODEGIB
Genes: PTCH1, SMO, SHH

## CP55,244
Genes: GPR55

## NETILMICIN SULFATE
Genes: MRPL36, RPSA

## ANTI-CD40 MONOCLONAL ANTIBODY CHI LOB 7/4
Genes: CD40LG

## COAGULATION FACTOR X, HUMAN
Genes: F10

## DIPHENIDOL HYDROCHLORIDE
Genes: CHRM1

## [125I]LTT-SRIF-28
Genes: SSTR4, SSTR1, SSTR3, SSTR5, SSTR2

## RECOMBINANT INTERLEUKIN-17
Genes: IL17RC, IL17F, CCL17

## MRS2496
Genes: P2RY1

## SGX-523
Genes: MET

## COMPOUND 5 [PMID: 21838328]
Genes: CYP26A1

## (R)-ND-336
Genes: MMP14, MMP9, MMP2

## XANOMELINE TARTRATE
Genes: CHRM4, CHRM1

## DIMETHYLTRYPTAMINE
Genes: HTR6, HTR1D

